Organism: Homo sapiens
Source: miEAA, GO Annotations indirect mature

microRNAs (40):
- hsa-let-7e-5p
- hsa-miR-1296-5p
- hsa-miR-130a-3p
- hsa-miR-153-3p
- hsa-miR-155-5p
- hsa-miR-17-5p
- hsa-miR-1910-5p
- hsa-miR-193b-3p
- hsa-miR-204-3p
- hsa-miR-20a-5p
- hsa-miR-221-5p
- hsa-miR-26b-5p
- hsa-miR-3179
- hsa-miR-3192-5p
- hsa-miR-3202
- hsa-miR-326
- hsa-miR-330-5p
- hsa-miR-331-3p
- hsa-miR-34b-3p
- hsa-miR-34c-5p
- hsa-miR-4314
- hsa-miR-4467
- hsa-miR-4646-5p
- hsa-miR-4747-5p
- hsa-miR-486-3p
- hsa-miR-503-5p
- hsa-miR-5196-5p
- hsa-miR-615-3p
- hsa-miR-619-5p
- hsa-miR-6506-5p
- hsa-miR-6770-3p
- hsa-miR-6805-5p
- hsa-miR-6820-5p
- hsa-miR-6838-3p
- hsa-miR-7-5p
- hsa-miR-760
- hsa-miR-8073
- hsa-miR-92a-3p
- hsa-miR-92b-3p
- hsa-miR-941

microRNA set: negative regulation of chaperone-mediated autophagy (GO:1904715)
